Set: Orbital area, ventrolateral part, layer 1
Species: Mus musculus
Database: Enrichr library Allen Brain Atlas
Set type: genes expressed above or below the brain average in a brain structure
Resource: http://www.brain-map.org/

Up-regulated or higher (301):
Tlr2 Lrfn3 Myom1 Cradd Tktl1 Gprc5a Neurog2 Cdh16 Uxt Upf3b Or56a3 LTO1 Chic2 Llph Lrrc15 Myo1g Cd300c Nudt7 Nr0b2 Btbd16 Slc7a7 Sncaip Ascc3 Pemt Slco4c1
Ppp3r2 Spata22 Il36a Slf1 Wnt2 Aurkc Entpd8 Lmln Serpinb13 Rorc Slc12a1 Snapc5 Paox Cdk15 Zfp524 Clec7a Cercam Trim21 Neurog3 Aipl1 Pot1a Pof1b Fgfrl1 Ehf Bub1b
Clnk Chmp6 Emp1 Slc13a2 Ripk2 Clec4a2 Cd300ld Nr5a1 Sema4d OR8H1 Gnrh1 Brdt Prr15l OR7C1 Prom1 Cd300lb Srd5a1 Tmem54 Pla2g4c Il1rn Ceacam20 Myot Rapsn Asb7 Pla2g12a
Serpina5 Il1a Cpa6 Lgr6 Usp51 Pla2g1b Fgf4 Dock5 Tssk2 Shc4 Ghrl Dynlt4 Tgm6 Ncapg2 Dpp4 Or2t6 Prim1 Atad2 Prps1l1 Tnfsf13 CYP21A2 Kctd19 Eomes Clca2 C9ORF171
Rpl7l1 Serpina11 Rac2 Fbxl7 Sox4 C3ORF67 Zmynd15 Mettl27 Gpr19 ZNF595 Ptger2 Slc35f2 Ptprh Marveld2 Serpinb2 Fcrl5 Nlrp9b Mtap Zscan21 Dcstamp Gdf15 Gabrr1 Kdelr2 Slc22a14 Tbc1d21
Zfyve21 Lipt1 Plin1 Cdhr1 Ikzf4 Trpm1 Ydjc Vgll2 Arhgef16 TTC30A Sack1b Fgf23 Abcb11 Ms4a13 Cep170 Hmcn1 Tmc1 Calcrl Arsi Bard1 Pcdhb5 Spag11b Hoxa4 Kank1 Lypd5
Ticam1 C1ORF52 Fzd10 C9ORF116 Frem2 Psapl1 Otx1 Ppara Sec61b Msln Serpinb7 Zfp64 Rnf183 Trip13 Pnma5 Gdf5 C1d Snapc2 S100g Bpi Dtymk Cytip Hnf1a Pglyrp3 Rab44
Clec1a Rhag Kiss1 Noto Neil2 Zkscan14 Casp4 Tnfrsf8 Il36b Crybb3 Gngt1 Plpp5 Cdkn2a Tpmt Nmb Erich1 Kel Myocd Mctp1 Map2k3 Foxa3 Six5 Dusp23 Cpsf4l Rsbn1l
Pgap1 Zfp689 Bcl2a1a Eri1 Vax1 Tph1 Zbtb39 Oip5 Slc5a8 Armc2 Tmem40 Efna4 Bend7 Igsf1 Crabp1 Smyd1 Hcrtr2 Dntt Golga4 Agbl3 Tmprss15 Prdm1 Figla Dmrta1 Nfkb2
Or52b2 Btnl2 Il1rl2 Cr2 Hexd SLCO1A2 Ybey Sart1 Lrrc19 Capn6 Dpys Magohb Itln1 Nhlrc3 Polr1h KIAA0040 Prss21 C9ORF43 Epcam Cd79b Ift74 Kank3 Or10a2 TAS2R10 Bpifb4
Cox15 Npc1l1 Slmap Alas2 Dnajb9 Gata1 Clec10a Snai3 Ggcx Ing5 Gen1 Selp Cpa5 Lcn2 Neu4 Tm7sf3 C1ORF106 Slc6a19 CYP2C9 Crb1 Saxo1 Polr2c Ube2e1 Ankrd1 Cacna2d4
Dclre1c Ces5a Ankrd17 Scaf11 Nhlh1 F2rl2 Mst1 Ovch2 Ripk4 Mdh1b Tfpi2 Akap7 Sox17 Il15ra Fam185a Bpifa2 C1qtnf6 Gatc Gng4 Smndc1 Il20rb Cngb3 Ugt2a1 P2rx1 Ciao2a
Tatdn3

Down-regulated or lower (300):
Abhd14b, Acp2, Acsm3, Acta1, Adam23, Adcy7, Adipor2, Agmat, Agrn, Ak8, Ampd2, Anapc4, Ankrd24, Ankrd33, Anln, Ap2m1, Arhgef40, Armcx1, Arrdc1, Tat, Atp5if1, Atp5mc3, B3galt5, Baz2b, Bend6,
Bmp15, Btd, C11ORF54, C16ORF70, Calml4, Cpb1, Card9, Carmil3, Ccdc137, Ccnd3, Cct8, Cd1d1, Cd99l2, Cdca3, Cdkn2d, Ciao1, Ciao3, Cldn11, Clic6, Cog8, Colgalt1, Cox16, Cox7a2l, Crlf2, Cryab,
Csrnp1, Csrp1, Ctps1, Cyp26a1, Cyp26b1, Ddx39b, Dgkq, Dhrs1, Dip2a, Dnai7, Dnajb12, Dnali1, Dusp26, E2f6, Edf1, Eef2, Efhd1, Ei24, Eif2b2, Elmod3, Elovl1, Emcn, Endod1, Engase, Entpd3,
Epha1, Ets1, Exosc3, Exosc4, F10, Faim, Fam120b, Fam149a, Fam199x, Fbn2, Fbxo2, Fcgbp, Fgfr2, Fnta, Fntb, Folr1, Foxo4, Frrs1, Fshb, Fzd8, Fzd9, G3bp2, Gabrq, Galr1, Gltp,
Gmfb, Gnas, Gng11, Gosr1, Gpr137, Gpr37, Grhpr, Gss, Gtf2h4, Habp2, Haghl, Hcn2, Hcrtr1, Hectd2, Hes6, Hgsnat, Hmox2, Hmx3, Hnf1b, Hoxd9, Hspb7, Htr1b, Htr2c, Ifng, Il33,
Inpp4b, Inpp5f, Insl5, KIAA0930, KIAA1751, Kif6, Kifc1, Klc2, Klhdc10, Lamtor2, Lat, Limk1, LOC100130301, LOC101928761, Lrig2, Lrpprc, Lrrc39, Lynx1, Lypd1, Maea, Magee2, Map2k6, Map3k15, Map4k2, Gckr,
Mapk8ip2, Mastl, Mcrip2, Med27, Med31, Med4, Med6, Mef2b, Mfsd6, Mobp, Mpnd, Mrap2, Mrpl10, Mrpl14, Mrpl39, Mrps18b, Mtmr10, Mtrr, Myh11, Myo1c, Nat8, Ndn, Ndufa6, Ndufs8, Ndufv2,
Ndufv3, Nek11, Nfkbie, Nit2, Nr1d2, Nr1h3, Nrsn2, Nuak2, Nudt12, Nup37, Olfml2b, Omg, Or4d5, Orc3, Otx2, P4ha3, Pacs2, Padi6, Pafah1b1, Paip2b, Pakap, Pam16, Papln, Pappa2, Pcsk1n,
Pdcd2, Pdk3, Pex5l, Pgpep1l, Phospho2, Pkhd1, Plaat3, Pllp, Plscr3, Pmel, Pnck, Pnkd, Pno1, Pnpla2, Pnpla6, Pnpla7, Pnpo, Pole3, Polr2m, Pou2af1, Pycr3, Qdpr, Rabepk, Rabl2, Rbms3,
Rcan3, Rcbtb1, Rchy1, Reep5, Rela, Resp18, Rhod, Rhog, Rnf14, Rpl13a, Rpl26, Rps24, Rps8, Rsrc1, Rtp4, Sema5b, Septin10, Sez6l2, Shisal2b, Sirt3, Slbp, Slc29a1, Slc2a4, Slc35b2, Slc38a4,
Slc39a14, Slc43a1, Slc9a6, Slc9a7, Smpdl3b, Sncg, Snrnp25, Sstr5, St8sia4, Stard10, Stat5a, Stim1, Stmn3, Stmn4, Syngr3, Syt2, Taf13, Tbrg4, Timm17b, Tiprl, Tmem213, Tmem41a, Tmem50b, Tmprss4, Tnfrsf12a,
Tnfrsf21, Tppp3, Traf2, Trim28, Trim42, Trip4, Ttc21a, Ube2d2a, Ubr4, Vat1l, Vmo1, Washc1, Washc4, Wfdc9, Yipf2, Yipf3, Yju2, Zcwpw2, Zdhhc20, Zfp128, Zfp423, Zfp512, Zfp521, ZNF35, ZNF358
